# Uveal Melanoma

Organism: Homo sapiens
Source: Harmonizome dataset DisGeNET Gene-Disease Associations
Set type: disease
Association: gene-disease associations curated from genetic association studies
Measurement: genetic association by data aggregation from genome-wide association and other genetic association studies

A uveal cancer that has_material_basis_in uvea pigment cells. (Human Disease Ontology, DOID_6039)

Genes (331):
TNF, KCTD12, TPI1, JMJD6, CKAP4, CTNNB1, PSIP1, BMP7, DNER, KIT, IGF1, DDX43, CCK, CNKSR3, P2RX7, PRKDC, RASSF1, NME1, RUNX1, IL6, CDK4, LBH, IL2, ANKRD36B, CENPS,
GNA11, GNAQ, ARHGAP24, HDAC4, CACNA2D1, ZNF654, PERP, MUC13, MAPK3, FZD4, RPE65, IDO1, HSPB1, OCA2, PLCB4, HSPB2, SOX10, BRAF, PIK3CD, PHB2, CD274, HSPG2, PDCD1, SDHD, TFPI,
TRPM8, FKBP4, LATS1, BRCA2, SRSF2, ANGPTL4, CCL22, RBM15B, SF3B1, GRN, KISS1, ERBB2, ADRA2B, COL11A2, PRDX3, PHF10, NTRK2, TBC1D9, RTL1, BAX, HIF1A, GLI1, MICA, IKBKG, STAP1,
CIB1, ABCB1, RNF2, CXCL8, VIM, CCR6, ZBTB10, ICAM1, MRGPRX4, SDCBP, CD44, HLA-A, TP73, ACKR3, B2M, RET, PIK3CG, RARB, MC1R, SIL1, DICER1, IL1A, LPAR2, FOXO3, CYSLTR2,
PTEN, JAG2, SEM1, MAGI1, SPANXC, CDKN2B, MRGPRX1, NRAS, FBXW7, PMS2, GRM1, CD163, PIK3CB, B3GAT1, EDNRA, CDK2, RASGRP3, PRKCB, MET, PROM1, CDK9, PARP1, ANXA2R, BAP1, DLK2,
CDC25B, SESN2, BCL2, NAE1, NXT1, NF1, LEP, EIF1, SETD2, EGF, BRD4, SKP2, RMC1, SNAI2, MIA, LGR4, TYR, SSTR4, GTF2H4, OCM, SLC2A1, NGF, XIAP, SERPINF1, CDKN2A,
PRRT2, EZH2, CTLA4, HTR2B, PCNA, RELB, HSPB3, PRAME, SULF2, TP53, AHNAK2, PRX, PRKCA, TP63, TNFRSF10C, MAP2K7, CD68, ALCAM, CXCL12, ZEB1, LRP1B, CDKN1A, ITGB2, ADAM17, GNRH1,
CTDSPL, GNA12, MMP2, CHAC1, MGMT, RAD51, RASEF, AKT1, CXCL10, HSP90AA1, BRD9, CIITA, SMS, BRCA1, ANGPT2, GPRC6A, S100A2, ADRA1A, PLG, SSTR2, ITGAL, COX5A, TRIO, CCN1, APC,
DES, IAPP, IFNA13, LGMN, ADPRHL1, SSTR1, ADAM10, ATG5, CD160, WARS1, MYC, MLH1, TNFRSF10D, ALPP, BRAP, CCND1, STAT3, TRPV1, MAGT1, GDF11, GDF15, IFNA1, LPAR3, POU5F1, CXCR4,
NFKB1, CANT1, CXCR6, SOS1, KIF15, DPYSL2, RPL13A, HIC1, THBS2, SST, RAB31, SQSTM1, CLPTM1L, RAB8A, TDP1, EIF1AX, CDK7, HK2, SCN10A, SPANXD, IL1B, IDH1, MCAM, WARS2, IL1RN,
HLA-G, CAV1, PIK3CA, CENPS-CORT, PAK1, TERT, SMR3B, HDAC9, MLANA, SPARC, MRGPRX3, CCR7, CDKN1B, EDNRB, REL, CYSLTR1, BRS3, GFAP, GPR42, CCL2, LGR6, LIPG, RHPN1, ADA2, BTNL9,
UVRAG, BAD, ATN1, CPOX, ANGPT1, TMEM97, FGF2, CD80, SPANXA2, EFS, KTN1, FANCD2, YAP1, GAB2, BTNL2, AKT3, F3, OXER1, RPS19, USP19, ATG12, FABP3, SSTR5, NES, ABCG2,
FOXP3, SEC14L2, MTOR, NBN, TAFAZZIN, VEGFA, IGF1R, COX8A, SPANXA1, COASY, ARF6, NLRP2, CDC42EP3, IFNG, SUB1, CD47, EGFR, TIMP3, NFKB2, MDM2, MRPL28, ACTB, ALPI, ABTB1, PEBP1,
TNFSF10, PTP4A3, SPP1, GPR151, MBD4, ATM

Link: https://www.disgenet.org/browser/0/1/0/C0220633
